# anti-Mullerian hormone receptor activity

Organism: Gallus gallus
Source: Gene Ontology annotations
Aspect: molecular function
Evidence codes: IEA electronic annotation

Combining with anti-Mullerian hormone to initiate a change in cell activity.

Genes annotated directly (1):
- A0A8V0ZRX3: enables, IEA

Identifier: GO:1990272
Parent terms: is a protein-hormone receptor activity
